Organism: Danio rerio
Source: ZFIN single-gene phenotypes, by affected structure or process
Aspect: biological process

Genes whose perturbation gives this phenotype (1):
- pgrmc1 (progesterone receptor membrane component 1): (decreased occurrence) pgrmc1<ecu4/ecu4> ZDB-PUB-181016-9

Further genes annotated to more specific terms (1):
- pgr (progesterone receptor)

Phenotype: ovulation from ovarian follicle
The process leading to the rupture of the follicle, releasing the centrally located oocyte into the oviduct. An example of this is found in Mus musculus.
Identifier: GO:0001542
Parent terms: is a ovulation cycle process; is a ovulation; part of female gonad development
Child terms with annotated genes: ovarian follicle rupture (1)
